# Myocardial Infarction

Organism: Homo sapiens
Source: Enrichr library PhenGenI Association 2021
Set type: genes mapped to variants associated with a trait
Resource: https://www.ncbi.nlm.nih.gov/gap/phegeni

Genes (885):
A4GALT, AARS2, ABCA1, ABI3BP, ABO, ACO1, ACOXL, ACTG1P14, ACTR3B, ADAM24P, ADAMTS6, ADAMTS7, ADAMTS9-AS2, ADAMTSL1, ADAMTSL3, ADCY8, ADGRB3, ADGRL3, ADGRL4, ADRA1D, AFAP1L2, AGMO, AHCYP3, AHDC1, AHR,
AIG1, AKAP13, AKAP8P1, ALCAM, ALX4, AMIGO2, ANGPTL4, ANKRD18EP, ANKRD6, ANKS1B, ANP32BP3, AP1M1, AP1S3, AP3D1, APOC1, ARHGAP42, ARHGEF28, ARL15, ARL2BPP6, ARL2BPP7, ARL2BPP8, ARNT2, ARPC3P2, ASB17, ATF1P1,
ATP1A1, ATP2B1, ATP8A1, ATXN1, ATXN2, AUH, AXIN2, BACE2, BANK1, BARD1, BCAS1, BCAS3, BCL10, BDNF-AS, BDP1P, BMPR1B, BPNT2, BRAP, BRINP1, BRMS1L, BSND, C11orf87, C1D, C2orf92, C6orf118,
C8orf34, C9orf152, CA10, CABS1, CACNA2D3, CALCOCO2, CALCR, CAMSAP1, CASC20, CASP12, CASP3, CASQ2, CASTOR1, CBX4, CBX8, CCAT1, CCAT2, CCDC167, CCDC185, CCL16, CD163, CD200, CD276, CD28, CD300A,
CD300LB, CD82, CD83, CDCA2, CDH13, CDH19, CDH2, CDH23, CDH4, CDH6, CDH7, CDH8, CDH9, CDK5P1, CDKAL1, CDKN2B-AS1, CELSR2, CEP112, CEP295NL, CEP83-DT, CFAP44, CFAP77, CFL1P8, CHRM1, CHST3,
CHTOP, CICP17, CISD1, CISD1P1, CLLU1-AS1, CLYBL, CMIP, CMKLR1, CMSS1, CMTR1, CNEP1R1, CNTN1, CNTN5, CNTN6, CNTNAP2, COL21A1, COL26A1, COL4A1, COL4A2, COL8A1, COPS5P1, COX6CP3, COXFA4P2, CPLX2, CPNE4,
CRACR2A, CRADD, CREB3L1, CSN3, CST7, CTNNA3, CTNNAL1, CTNND2, CUL3, CUX1, CXCL12, CYCSP17, CYP17A1, CYP17A1-AS1, DCC, DCDC1, DCLK2, DCST1, DCST2, DCSTAMP, DDAH1, DEFB125, DGKB, DIP2C, DLG2,
DMRTA1, DNAJC10, DNM1P49, DOCK2, DOCK5, DOT1L, DPP6, DPYS, DROSHA, DUT, DYM, DYNLRB2, DYRK2, EBF2, ECHDC3, EEF1B2P5, EFL1, EFNA2, EIF3IP1, EIF4A3, EIF4HP1, ELMO1, ELP1, EMP1, ENO1P1,
ENPP6, EPDR1, EPS15P1, ERC2, ERCC6L2-AS1, ETAA1, EVA1A, EVA1C, EXT1, FAM124B, FAM174C, FBN1, FBN2, FBXL18, FBXL21P, FBXO15, FDX1, FEM1A, FERD3L, FES, FGF1, FGF20, FHIT, FHOD3, FICD,
FIGN, FILIP1L, FLJ42102, FLJ45079, FLNB, FLRT2, FOXL1, FOXN3, FREM1, FRMD3, FSTL4, GAA, GADD45G, GAL, GALC, GALNTL6, GALR1, GAPDHP21, GAPDHP30, GBE1, GBP4, GBP5, GIP, GJB2, GJB6,
GLT1D1, GLULP5, GNAI2P2, GNPATP, GPAT3, GPR12, GPR65, GPRIN3, GRIK2, GRIN2A, GRIP1, GRM8, GTF3AP5, GUCY1A1, GUCY1A2, HAPLN1, HDAC4, HGF, HHIPL1, HMCN2, HMGB1P1, HMGB1P5, HMGB3P23, HMGB3P25, HMGN1P19,
HMGN2P7, HNRNPA1P20, HNRNPA3P8, HPRT1P2, HS3ST4, HSBP1P2, HSD17B12, HSD17B14, HSP90AA4P, HSP90AB2P, HSPA8P12, HSPA8P5, HTR1B, HTR1D, HTR1E, IFIT1, IFT74, IGF2BP1, IL18, IL1RAP, IL6R, IL6RP1, IL9, ILF2P2, IMPG1,
INMT-MINDY4, INSYN2B, IP6K3, IPMK, IPO7, IRAG2, IRAK1BP1, IRF2, IRX1, ISCA1P3, ISM1-AS1, ISX, ITGA1, ITIH5, JAKMIP3, JCAD, JKAMPP1, JRKL-AS1, KANK2, KATNBL1P4, KCNE2, KCNIP1, KCNIP4, KCNK10, KCNK12,
KCNK5, KCNMA1, KCTD8, KIF28P, KL, KLF2, KLF4, KLHL29, KNOP1P5, KRT18P32, KRT8P21, LAMA4, LARGE-AS1, LAYN, LDB2, LDHBP3, LDLR, LDLRAD3, LETR1, LGALS8, LGSN, LHFPL2, LIN28AP1, LINC00210, LINC00244,
LINC00290, LINC00305, LINC00310, LINC00347, LINC00381, LINC00470, LINC00473, LINC00525, LINC00547, LINC00587, LINC00607, LINC00648, LINC00678, LINC00693, LINC00707, LINC00841, LINC00856, LINC00861, LINC00907, LINC00922, LINC00923, LINC01020, LINC01029, LINC01163, LINC01233,
LINC01254, LINC01255, LINC01412, LINC01479, LINC01492, LINC01550, LINC01559, LINC02694, LINC02888, LINC02902, LINC02903, LINC02909, LINC02913, LINC02914, LINC02915, LINGO2, LIPA, LNX2, LOC100129461, LOC100505666, LOC101927286, LOC101927502, LOC101927901, LOC101928077, LOC101928700,
LOC101928919, LOC101929846, LOC102723576, LOC102723989, LOC102724096, LOC102724433, LOC388882, LOC392232, LOC400997, LOC401478, LOC643339, LOC643542, LOC646762, LOC728755, LOC90768, LPA, LPCAT1, LRATD2, LRP12, LRP5, LRRIQ3, LRTM1, LSM11, LUZP1, LUZP2,
LYPLA1P2, LYRM4, LYZL6, MAB21L3, MACROD2, MAD1L1, MAF, MAML2, MAP3K7, MAPRE1P1, MARCHF1, MARK2P13, MARK2P7, MAT2A, MBL2, MBOAT1, MBP, MCTP1, MED30, MEGF11, MEI4, MESD, MESTP4, METTL24, MEX3C,
MFN2, MGMT, MIA3, MICAL2, MINDY4, MIPEPP2, MIR103B1, MIR1269A, MIR1302-7, MIR135A2, MIR147A, MIR17HG, MIR2052HG, MIR297, MIR3122, MIR3201, MIR3664, MIR4272, MIR4458, MIR4472-1, MIR4495, MIR4643, MIR4652, MIR4693, MIR5011,
MIR548AB, MIR548AD, MIR548AG1, MIR548AG2, MIR548AV, MIR548F1, MIR548G, MIR549A, MIR5681B, MIR573, MIR6082, MIR6851, MIR7-3, MIR8058, MIR8081, MIR99AHG, MMS22L, MN1, MPPED2, MREG, MRPL11P3, MRPL35P1, MRPL49P2, MRPS11P1, MRPS36P3,
MSNP1, MSRA, MT1HL1, MTHFS, MTMR7, MTND1P36, MTND2P7, MTND3P4, MTRNR2L5, MTURN, MTUS1, MUC22, MUSK, MVB12B, MYEF2, NAALADL2, NALF1, NAV2, NAV2-AS4, NAV3, NCAM1, NDUFAF4P2, NEBL-AS1, NEDD9, NFATC2,
NIFKP2, NKX6-1, NLGN1, NLRP1, NMNAT1P2, NPAS3, NPM1P36, NPM2, NRIP1, NTAN1P3, NUFIP1P1, NUP35, NUP50, NXPE1, NXPE4, NXPH1, OFCC1, OLFM3, OR1D5, OR5D17P, OR5D18, OR5D3, OR5L2, OR7E31P, OSM,
OSR1, OTUD4P1, PA2G4P2, PAPPA2, PATJ, PAX5, PBX3, PCAT1, PCAT4, PCBP2P3, PCMTD1, PCMTD1P3, PCSK9, PDE10A, PDE1A, PDE8A, PDLIM5, PDZD2, PDZRN3, PGBD3P4, PGBD5, PHACTR1, PHACTR2, PHACTR3, PHF23,
PIEZO2, PIP4K2A, PITX2, PKIA, PKN2-AS1, PLCG2, PLCL2, PLEKHD1, PLEKHM3, PLG, PLOD1, PLPP3, PLXNA2, PLXNC1, PNPLA3, PNPLA5, POGLUT2P1, POLR1F, POM121L12, POM121L9P, PPARGC1A, PPIAP23, PPP1R2P1, PPP1R2P5, PPP2R1B,
PPP2R5A, PPP3CA-DT, PRDM15, PRKCB, PRKCQ, PRKD1, PROSER2, PRPS1P1, PRR5, PRR5-ARHGAP8, PSAT1P1, PSMA6P4, PSMA7P1, PSMB9, PTPRD, PUM2, PWP1, QKI, R3HDM2P2, RAB38, RAB9BP1, RAD17P1, RANP7, RAP1BP2, RAP1GAP2,
RAPH1, RASL10B, RBFOX1, RBM38, RBMS3-AS2, RBMS3-AS3, RD3, RDX, REXO2, RFPL4B, RFXAP, RGPD4-DT, RIOK3P1, RNA5SP156, RNA5SP173, RNA5SP189, RNA5SP208, RNA5SP228, RNA5SP271, RNA5SP347, RNA5SP348, RNA5SP349, RNA5SP353, RNA5SP371, RNA5SP431,
RNA5SP450, RNA5SP63, RNA5SP87, RNF13, RNF146, RNF182, RNU105C, RNU6-15P, RNU6-36P, RNU7-6P, RNY4P17, ROBO1, ROBO2, ROR1, RPA2P3, RPA3, RPL10AP9, RPL10P9, RPL15P22, RPL17P19, RPL18P1, RPL19P11, RPL21P106, RPL21P61, RPL23P3,
RPL23P9, RPL24P2, RPL26P23, RPL26P5, RPL29P17, RPL29P6, RPL31P26, RPL31P39, RPL31P48, RPL34P29, RPL35P4, RPL36AP23, RPL36AP6, RPL37P6, RPL38P1, RPL39P30, RPL4P5, RPL5P20, RPL5P21, RPL5P34, RPL6P10, RPL6P25, RPL6P28, RPL7AP12, RPL7AP61,
RPL7AP69, RPL7P20, RPL7P61, RPLP0P9, RPP40, RPS12P10, RPS12P24, RPS17P11, RPS24P4, RPS27AP16, RPS2P21, RPS2P38, RPS3AP44, RPS3P7, RPSAP22, RPSAP40, RPSAP50, RRP15, RSPH1, RSPO3, RSRP1, RYR2, SACK1E, SALL4, SBF1P1,
SCCPDH, SCD5, SCHLAP1, SDCBPP2, SDHD, SDK1, SEC24D, SEMA3C, SEMA5A, SFMBT2, SGCZ, SGK1, SH3BP5, SH3RF1, SIK2, SIRPA, SIRPB3P, SLC13A1, SLC1A7, SLC24A5, SLC25A23, SLC25A5P2, SLC25A5P8, SLC25A6P5, SLC30A8,
SLC35F3, SLC38A4, SLC3A2, SLC6A15, SLC7A15P, SLCO5A1, SLF1, SMAD3, SMAD9, SMARCA2, SMARCA4, SMG6, SMOC2, SNAPIN, SNCA, SNORD138, SNTG1, SORBS2, SOX17, SOX6, SP140, SPAG16, SPAG6, SPATA8, SPATS1,
SPC24, SPOCK2, SPTLC3, SRIP1, SS18L2P2, ST20-MTHFS, ST6GALNAC3, STARD3NL, STEAP2-AS1, STOX2, SUCLG2, SUCLG2P2, SUGT1P1, SULF2, SULT1B1, SULT2B1, SUSD4, SWAP70, SYNDIG1, SYNE2, SYT14, TAB2, TAFA5, TARBP1, TASP1,
TBC1D9, TBX5, TENM3, TESMIN, TEX47, TGFBR2, THAP12P3, THAP12P5, THOC3, TIGIT, TIMP2, TLNRD1, TMEM131L, TMEM132D, TMEM14A, TMEM182, TMEM220-AS1, TMEM238L, TMEM244, TMEM41B, TMEM68, TMPRSS4, TNRC18, TNRC6C, TOMM22P3,
TOP3B, TRAM2-AS1, TRC-GCA17-1, TRC-GCA9-4, TRE-CTC12-1, TRIB1, TRK-CTT1-2, TRPA1, TRPM3, TRS-AGA2-6, TSG1, TSHR, TSHZ2, TSPAN9, TTC28-AS1, TTLL6, TUBAP1, TXN, UBA52P6, UBAC1, UBE2Q2, UMAD1, UNC5C, UNQ6494, USP29,
UST, UTS2B, VANGL1, VENTXP3, VLDLR-AS1, VN1R86P, VN2R20P, VWA2, VWF, WASF2, WDFY1, WDR12, WIPI2, WNT3, WNT5A, WWOX, WWP2, XIRP2, XPO7, YES1, YTHDF3, ZBED1P1, ZC2HC1A, ZC3H12C, ZC3HC1,
ZFAT, ZFP64, ZMYND11, ZNF385B, ZNF536, ZNF664-FAM101A, ZNF784, ZNF83, ZNF848P, ZWINT
